Gene set: Abnormal Tracheal Cartilage Morphology MP:0003120
Species: Mus musculus
Database: Enrichr library MGI Mammalian Phenotype Level 4 2024
Set type: genes associated with a phenotype
Resource: http://www.informatics.jax.org/

Genes (24):
Acan, Aldh1a2, Ano1, Arsb, Bmper, Cacna1h, Col11a1, Fbn1, Fgfr2, Foxc1, Fstl1, Gli2, Hoxa5, Kl, Mgp, Nkx2-1, Notum, Rara, Rarg, Rspo2, Shh, Sox9, Traf4, Zfhx4
